Catalase (CAT)
Therapeutic Target Database, clinical trial target

Gene: CAT
Synonyms: Human catalase
Class: Peroxide acceptor oxidoreductase
EC number: EC 1.11.1.6
Function: Promotes growth of cells including T-cells, B-cells, myeloid leukemia cells, melanoma cells, mastocytoma cells and normal and transformed fibroblast cells. Occurs in almost all aerobically respiring organisms and serves to protect cells from the toxic effects of hydrogen peroxide.

Drugs by highest clinical status
Phase 1: EUK-189 (modulator)
